Relations of Homo sapiens VSX1 in MSigDB transcription factor motif sets, through Pathway Commons

VSX1 controls expression of AAK1; ACADSB; ACBD5; ACE2; ACP6; ACTR10; ADAM11; ADAM9; ADAMTS10; ADAMTS13; ADAMTS17; ADARB2; ADD3; ADRA1A; AFF3; AFP; AGAP3; AIG1; AKTIP; ALK; ALKBH5; ALPK2; AMD1; AMFR; ANKRD1.
VSX1 controls expression of ANKS1B; ANXA10; AP1G1; AP1S2; AP5M1; APLF; APPL2; AQP3; ARC; ARFGAP2; ARHGAP26; ARHGAP36; ARHGAP44; ARHGAP6; ARHGDIB; ARHGEF10L; ARHGEF2; ARHGEF38; ARHGEF7; ARID3B; ARL2BP; ARL3; ARL5B; ARPP21; ARRB1.
VSX1 controls expression of ASCL4; ASIC1; ATP11C; ATP2A2; ATP2B4; ATP5MC1; ATP5MC2; ATP6AP2; ATXN7L1; BACE2; BACH1; BACH2; BAIAP2L2; BAMBI; BARHL1; BARHL2; BASP1; BAZ1A; BCL6; BDNF; BEST3; BHLHE41; BLMH; BMAL1; BMP1.
VSX1 controls expression of BMP4; BMPR1B; BMPR2; BNC2; BTBD3; C1QA; C1orf122; C1orf87; C22orf31; C2orf15; C5; C8A; CA2; CA4; CAB39; CACNA2D3; CACNB3; CACNG2; CADM1; CADM2; CALD1; CALN1; CALR; CANX; CAPN7.
VSX1 controls expression of CARMIL1; CASK; CBLB; CCDC149; CCDC9B; CCNG1; CCNG2; CD36; CDAN1; CDC42EP3; CDH10; CDH19; CDH20; CDH6; CDH9; CDIN1; CDKL5; CDKN2C; CDO1; CDYL; CELF2; CEP120; CEP41; CGA; CGN.
VSX1 controls expression of CHD2; CHL1; CHRNA2; CHST10; CHST8; CITED2; CKM; CLDN17; CLDN4; CLIP4; CLK2; CLRN1; CLSTN2; CMTR2; CNN3; CNPPD1; CNTLN; CNTN4; COL10A1; COL11A2; COL12A1; COL1A1; COL4A5; COMMD10; COPS7A.
VSX1 controls expression of CORO6; CPA5; CPEB4; CREB5; CRYBG2; CS; CTNND1; CTNND2; CYFIP2; CYLD; CYTH3; CYYR1; DAAM2; DAB1; DACH1; DCAKD; DCN; DCX; DDX17; DDX6; DEDD; DENND1B; DHX38; DIP2B; DIXDC1.
VSX1 controls expression of DLC1; DLG2; DLGAP4; DLL4; DLX1; DLX2; DMD; DMRTA1; DNAJB4; DNAJB8; DNAJC5B; DNASE2B; DPH1; DPP10; DSCAM; DSCAML1; DSG1; DSG4; DSPP; EDA; EDC4; EDEM1; EFNA1; EGFLAM; EIF5A.
VSX1 controls expression of ELAVL2; ELAVL4; ELF4; ELMO1; ELMO2; ELP2; ELP4; EMX2; EN1; ENAH; ENTPD1; EOMES; EPB41L3; EPHA2; EPHB2; ERBB4; EREG; ERG; ERO1B; ERVFC1-1; ESR2; ETNK1; ETS2; ETV1; ETV3.
VSX1 controls expression of ETV6; EXOC5; EYA1; FAM169BP; FAM193B; FAM53C; FAM89A; FAP; FBXO40; FCHSD1; FEV; FEZ2; FEZF2; FGF19; FIGN; FILIP1; FIP1L1; FIZ1; FKBP5; FLOT1; FLRT3; FOLR1; FOSB; FOXB1; FOXF2.
VSX1 controls expression of FOXG1; FOXN3; FOXP2; FRA10AC1; FST; FTHL17; FUNDC1; FUT8; FYN; FZD10; FZD2; FZD7; GAP43; GARIN1B; GARRE1; GAS2; GBX2; GEN1; GGNBP2; GJB6; GJD2; GNA13; GNAO1; GNAS; GNB2.
VSX1 controls expression of GPC2; GPC3; GPR15; GPR157; GPR158; GPR22; GPR65; GPRC5C; GPX1; GRHL1; GRHL3; GRM5; GRM8; GSE1; GTF2B; GTPBP1; H1-2; H2AZ1; HABP2; HAPLN1; HAS3; HAUS2; HCRT; HDGF; HERPUD2.
VSX1 controls expression of HESX1; HEXIM1; HHIP; HMGN2; HNF1A; HOXA11; HOXA2; HOXA4; HOXA5; HOXB4; HOXB7; HOXC10; HOXC12; HOXC4; HPCAL1; HPGD; HRK; HS3ST1; HTN1; HTR2C; HTR7; ID2; IER3; IFI16; IFT70B.
VSX1 controls expression of IKZF5; IL13RA1; IL17A; IL1RAPL1; IMMP1L; IMPG2; INPPL1; INVS; IRX2; IRX2-DT; IRX4; IRX5; IRX6; ITGA10; ITGA8; ITGB3BP; ITGBL1; ITPR3; JADE1; JCHAIN; JDP2; JHY; JPH3; KALRN; KAT6B.
VSX1 controls expression of KCNH5; KCNK2; KCNMA1; KCNN3; KCNQ1DN; KCTD15; KDM6A; KIRREL3; KLF14; KLHDC10; KLHL4; KLK13; KMT5C; KRT222; KRT23; KRT25; KRT32; KRT73; KRT74; KRTAP19-6; KTN1; LAMB1; LAMC1; LBX1; LCOR.
VSX1 controls expression of LDB2; LEMD1; LGALS12; LHX5; LHX6; LIMS1; LIN28A; LINC00303; LINC00311; LINC00314; LINC01565; LINC03122; LIPC; LIX1; LMO1; LMO3; LMO4; LMX1A; LOXHD1; LPAR4; LRFN5; LRP2; LRP5; LRRC15; LRRC4.
VSX1 controls expression of LRRC57; LRRTM1; LSM12; LTBP3; LUC7L3; LURAP1L; LY6G6E; LYSMD2; MAB21L1; MAB21L2; MAOA; MAP1B; MAP2K5; MAP2K7; MAP3K20; MAP4; MARCKS; MAX; MBNL1; MCTS1; MECOM; MED12; MED12L; MED24; MEF2B.
VSX1 controls expression of MEF2C; MFSD14CP; MIA2; MIR9-1HG; MITF; MLLT10; MMP20; MMP27; MNT; MORC1; MPPED2; MRPL3; MS4A1; MSTN; MSX1; MSX2; MTSS1; MTUS1; MUC15; MYBPC1; MYBPC2; MYF6; MYH1; MYH2; MYH4.
VSX1 controls expression of MYH8; MYL1; MYO1B; MYO1C; MYT1; NAALADL2; NABP2; NCKAP5; NDNF; NDP; NDST4; NEBL; NEK10; NELL2; NEO1; NEUROD1; NEUROG1; NFIB; NFIL3; NFIX; NFYA; NIM1K; NKX2-1; NKX2-2; NKX6-1.
VSX1 controls expression of NLGN2; NMT1; NOL4; NOL4L; NOTCH2; NOTCH2NLA; NOVA1; NOX3; NPAS2; NPR3; NPVF; NR2E3; NR2F1; NR6A1; NREP; NRL; NRP1; NTNG2; NTRK1; NXPH1; OARD1; OCLN; OFCC1; OGG1; OGN.
VSX1 controls expression of OGT; OLFM4; ONECUT2; OPN3; OPRM1; OSBPL8; OSER1; OSR2; OTOP3; OTP; OTUD7B; OTX2; OVOL1; PACSIN3; PAK1IP1; PALS1; PAQR9; PART1; PAX2; PAX3; PAX6; PAX8; PBOV1; PBX2; PCDH18.
VSX1 controls expression of PCDH9; PCDHA6; PCDHB15; PCDHB3; PCNT; PCNX1; PCSK2; PDC; PDCD4; PDE7A; PDGFRA; PDLIM1; PDZRN4; PECR; PELI2; PENK; PGR; PGRMC1; PHOX2B; PHTF2; PIK3R3; PIP4K2B; PITPNC1; PITPNM2; PITX1.
VSX1 controls expression of PITX2; PJA1; PKP3; PLAU; PLEKHA6; PLPP1; PLPP3; PLXNA2; PMEPA1; PMF1; PNMA1; POGZ; POLR3GL; POMC; POPDC3; POU2F1; POU3F4; POU4F3; PPFIBP1; PPM1E; PPP1R13B; PPP1R14C; PPP1R16A; PPP1R1B; PPP2CA.
VSX1 controls expression of PPP2R2B; PRDM1; PRDM8; PRKAB1; PRKACA; PRKAG1; PRKAR2A; PRKCH; PRL; PRMT5; PRND; PRODH2; PROK2; PROP1; PRPF38B; PRR34; PRRX1; PSD3; PSMC6; PTCHD4; PTH1R; PTPN21; PTPRG; PTPRO; PURA.
VSX1 controls expression of PXDC1; RAB40A; RAB5B; RAB6A; RAPGEFL1; RARB; RASA2; RASL10B; RASL11B; RAX; RBFOX1; RBFOX2; RBP3; RCAN1; REEP3; REEP4; RFTN2; RFX3; RFXANK; RGS12; RGS8; RHBDL3; RIPK4; RNF122; RNF39.
VSX1 controls expression of ROBO1; ROBO3; RORA; RORB; RP1L1; RPA2; RPA3; RPIA; RPL34; RPL34-DT; RPP25; RREB1; RTCB; RTN4RL1; RUNX1T1; RWDD3; S100PBP; SACM1L; SALL1; SALL3; SCRT2; SECISBP2L; SEMA3A; SEMA4G; SEMA5B.
VSX1 controls expression of SEMA6C; SEMA7A; SERINC2; SERPINB11; SERPINB7; SERPINC1; SERTAD4; SESN2; SEZ6; SEZ6L; SEZ6L2; SFN; SFRP1; SFXN2; SGMS2; SGPP1; SH3BGRL2; SHOX2; SI; SIX1; SIX3; SKIDA1; SLC10A6; SLC13A1; SLC24A2.
VSX1 controls expression of SLC26A7; SLC37A4; SLC39A6; SLC44A3; SLC5A12; SLC6A5; SLC7A11; SLC7A9; SLC9A5; SLCO5A1; SLITRK1; SLITRK2; SLITRK3; SLITRK5; SLN; SMAD1; SMAD6; SMARCA2; SMOC1; SMURF2; SND1; SNTG1; SOAT1; SOBP; SOHLH2.
VSX1 controls expression of SORBS2; SOX5; SP6; SP7; SP8; SPAG5; SPRY1; SRPK2; SRSF7; SSBP3; SSH2; SSPN; ST8SIA3; STAC; STAC2; STAG2; STAG3; STARD13; STAT3; STAT5B; STC1; STK3; STMN2; STX7; STXBP3.
VSX1 controls expression of SUCLG2; SULF1; SULF2; SUPT3H; SYNE2; TAAR5; TAC1; TACSTD2; TAFA1; TAGAP; TAL1; TBC1D20; TBC1D21; TBR1; TBX19; TBX6; TECTA; TFAP2A; TFAP2B; TFAP2D; TFDP2; TFEC; TGM3; TGM6; THADA.
VSX1 controls expression of THRA; TLE4; TLL1; TM2D2; TMCC1; TMEM117; TMEM178A; TMEM179; TMEM182; TMEM185A; TMEM67; TMEM94; TMIGD1; TMSB4XP1; TMSB4XP2; TMSB4XP4; TMSB4XP6; TMSB4XP8; TMTC2; TNFSF13B; TNRC6A; TP53BP1; TP63; TRDN; TRIM24.
VSX1 controls expression of TRPM8; TSC22D3; TSGA10; TSPAN7; TSPAN8; TTC39C; TTF2; TUBB; TUBB4A; TUBB6; TXLNG; TXNL4B; TYR; TYRO3; U2AF2; UBAP1; UBR3; UBXN10; UCN2; UNC50; UNC5B; URI1; USP44; UTS2B; VAMP8.
VSX1 controls expression of VIS1; VLDLR; VPS13D; VPS45; VSNL1; VWA7; VWF; WAPL; WHRN; WIF1; WIPI1; WNT10A; WNT3A; WNT5A; WNT7A; WNT8B; WT1-AS; XPOT; XYLT2; YES1; YPEL4; YRDC; ZBED3; ZBTB18; ZBTB20.
VSX1 controls expression of ZBTB9; ZC3H7A; ZDHHC12; ZDHHC21; ZEB2; ZFAND6; ZFHX4; ZFP36L1; ZIC1; ZIC4; ZMIZ1; ZNF385B; ZNF423; ZNF488; ZNF524; ZRSR2.
VSX1 has its expression controlled by MAZ.